Organism: Mus musculus
Source: Gene Ontology annotations
Aspect: biological process
Evidence codes: IGI genetic interaction; IMP mutant phenotype

Genes annotated directly (17):
- Bmp7 (bone morphogenetic protein 7): acts upstream of or within, IMP PMID:10049573
- Th (tyrosine hydroxylase): involved in, IMP PMID:16445854
- Zeb1 (zinc finger E-box binding homeobox 1): acts upstream of or within, IMP PMID:18436818
- Cited2 (Cbp/p300-interacting transactivator, with Glu/Asp-rich carboxy-terminal domain, 2): acts upstream of or within, IGI with Pax6 PMID:18653562
- Tbx2 (T-box 2): involved in, IMP PMID:15459098
- Pax6 (paired box 6): acts upstream of or within, IGI with Cited2 PMID:18653562
- Sp1 (trans-acting transcription factor 1): acts upstream of or within, IGI with Sp3 PMID:17584888
- Tfap2a (transcription factor AP-2, alpha): acts upstream of or within, IMP PMID:9811866
- Cryaa (crystallin, alpha A): acts upstream of or within, IMP PMID:18056999
- Foxf2 (forkhead box F2): involved in, IMP PMID:22022403
- Sp3 (trans-acting transcription factor 3): acts upstream of or within, IGI with Sp1 PMID:17584888
- Hipk2 (homeodomain interacting protein kinase 2): involved in, IMP PMID:20579985
- Ihh (Indian hedgehog): acts upstream of or within, IMP PMID:18582859
- Fzd5 (frizzled class receptor 5): involved in, IMP PMID:18832390
- Kdm2b (lysine (K)-specific demethylase 2B): involved in, IMP PMID:21220025
- Lrp6 (low density lipoprotein receptor-related protein 6): acts upstream of or within, IMP PMID:18985738; IMP PMID:19653321
- Hipk1 (homeodomain interacting protein kinase 1): involved in, IMP PMID:20579985

Further genes annotated to more specific terms (11):
Prox1, Aldh1a3, Aldh1a1, Sox11, Stra6, Six3, Pax2, Phactr4, Arid1a, Frs2, Twist1

GO term: embryonic camera-type eye morphogenesis
The process in which the anatomical structures of the eye are generated and organized during embryonic development.
Identifier: GO:0048596
Parent terms: is a embryonic eye morphogenesis; part of embryonic camera-type eye development; part of camera-type eye morphogenesis
Child terms with annotated genes: optic vesicle morphogenesis (2); embryonic camera-type eye formation (11)
